WP_HOST_PATHOGEN_INTERACTION_OF_HUMAN_CORONAVIRUSES_MAPK_SIGNALING
Homo sapiens, MSigDB 2026.2.Hs, WikiPathways

Host pathogen interaction of human coronaviruses MAPK signaling

Exact source: WP4877

Members (36):
MAP2K7 MAP2K4 MAPK3 IFITM2 MAPK9 MAP2K1 MAPK13 FOS ATF2 RPS6KA2 MAP3K11 RPS6KA3 MAP3K9 MAP2K2 MAP2K3 IFITM3 MAP3K4 JUN EIF4E MAPK11 MAP2K6 IFI27 JUNB BST2 MAPK14
RAF1 MAP3K1 MAP3K10 MAPK1 MAPK10 MAPK12 BCL2 MAPK8 DDIT3 RPS6KA1 IFITM1
